Disease: central sleep apnea
Species: Danio rerio
Database: Alliance of Genome Resources disease annotations
Description: A sleep apnea that is characterized by a malfunction of the basic neurological controls for breathing rate and the failure to give the signal to inhale, causing the individual to miss one or more cycles of breathing.
Identifier: DOID:9220
Synonyms: central alveolar hypoventilation; central alveolar hypoventilations; Central Alveolar Hypoventilation Syndrome; Central Apnea; central apneas; Central Sleep Apneas
Parent terms: is a sleep apnea
Child terms with annotated genes: congenital central hypoventilation syndrome (8)
Evidence codes: IEA electronic annotation

Associated genes (3):
- tac1 (tachykinin precursor 1): implicated via orthology, IEA based on Tac1 (Rno)
- tacr1a (tachykinin receptor 1a): implicated via orthology, IEA based on Tacr1 (Rno)
- tacr1b (tachykinin receptor 1b): implicated via orthology, IEA based on Tacr1 (Rno)

Further genes annotated to more specific terms (8):
- bdnf (brain derived neurotrophic factor)
- lbx1a (ladybird homeobox 1a)
- lbx1b (ladybird homeobox 1b)
- myo1ha (myosin IHa)
- myo1hb (myosin IHb)
- phox2ba (paired like homeobox 2Ba)
- phox2bb (paired like homeobox 2Bb)
- tlx3b (T cell leukemia homeobox 3b)
